Organism: Homo sapiens
Source: RegNetwork

Targets (4):
- LMO2 (LIM domain only 2)
- LMO1 (LIM domain only 1)
- TCF3 (transcription factor 3)
- MAPK3 (mitogen-activated protein kinase 3)

Regulator: TAL2 (TAL bHLH transcription factor 2)
